Icterus
Homo sapiens, DisGeNET, all sources

UMLS: C0022346
Class: Sign or Symptom

Score 0.1 to 0.3 (149):
- ICAM1 (intercellular adhesion molecule 1)
- CYP1A1 (cytochrome P450 family 1 subfamily A member 1)
- CYP1A2 (cytochrome P450 family 1 subfamily A member 2)
- CCL25 (C-C motif chemokine ligand 25)
- UGT1A1 (UDP glucuronosyltransferase family 1 member A1)
- ABCB11 (ATP binding cassette subfamily B member 11)
- ABCC2 (ATP binding cassette subfamily C member 2)
- SERPINA1 (serpin family A member 1)
- BRCA2 (BRCA2 DNA repair associated)
- CASR (calcium sensing receptor)
- DGUOK (deoxyguanosine kinase)
- ATP8B1 (ATPase phospholipid transporting 8B1)
- PRKAR1A (protein kinase cAMP-dependent type I regulatory subunit alpha)
- SPTA1 (spectrin alpha, erythrocytic 1)
- SPTB (spectrin beta, erythrocytic)
- HNF1B (HNF1 homeobox B)
- NBAS (NBAS subunit of NRZ tethering complex)
- ACADVL (acyl-CoA dehydrogenase very long chain)
- ALDOA (aldolase, fructose-bisphosphate A)
- ALDOB (aldolase, fructose-bisphosphate B)
- ANK1 (ankyrin 1)
- ATP7A (ATPase copper transporting alpha)
- ATP7B (ATPase copper transporting beta)
- BPGM (bisphosphoglycerate mutase)
- BRCA1 (BRCA1 DNA repair associated)
- CDKN2A (cyclin dependent kinase inhibitor 2A)
- CFTR (CF transmembrane conductance regulator)
- LYST (lysosomal trafficking regulator)
- CPA1 (carboxypeptidase A1)
- CPOX (coproporphyrinogen oxidase)
- NKX2-5 (NK2 homeobox 5)
- DHFR (dihydrofolate reductase)
- EPB41 (erythrocyte membrane protein band 4.1)
- EPB42 (erythrocyte membrane protein band 4.2)
- ETFA (electron transfer flavoprotein subunit alpha)
- ETFB (electron transfer flavoprotein subunit beta)
- ETFDH (electron transfer flavoprotein dehydrogenase)
- F5 (coagulation factor V)
- FLI1 (Fli-1 proto-oncogene, ETS transcription factor)
- GALE (UDP-galactose-4-epimerase)
- GALT (galactose-1-phosphate uridylyltransferase)
- GCLC (glutamate-cysteine ligase catalytic subunit)
- GPI (glucose-6-phosphate isomerase)
- GPR35 (G protein-coupled receptor 35)
- GPT (glutamic--pyruvic transaminase)
- HBB (hemoglobin subunit beta)
- HK1 (hexokinase 1)
- HMGCL (3-hydroxy-3-methylglutaryl-CoA lyase)
- HNF4A (hepatocyte nuclear factor 4 alpha)
- SP110 (SP110 nuclear body protein)
- IL2RG (interleukin 2 receptor subunit gamma)
- IL12A (interleukin 12A)
- IL12RB1 (interleukin 12 receptor subunit beta 1)
- IRF5 (interferon regulatory factor 5)
- JAK2 (Janus kinase 2)
- KCNN4 (potassium calcium-activated channel subfamily N member 4)
- KRAS (KRas proto-oncogene, GTPase)
- KRT8 (keratin 8)
- KRT18 (keratin 18)
- LBR (lamin B receptor)
- LIPA (lipase A, lysosomal acid type)
- LPL (lipoprotein lipase)
- SMAD4 (SMAD family member 4)
- MST1 (macrophage stimulating 1)
- SLC26A4 (solute carrier family 26 member 4)
- PEX1 (peroxisomal biogenesis factor 1)
- PEX6 (peroxisomal biogenesis factor 6)
- PEX10 (peroxisomal biogenesis factor 10)
- PEX12 (peroxisomal biogenesis factor 12)
- PEX13 (peroxisomal biogenesis factor 13)
- PEX14 (peroxisomal biogenesis factor 14)
- PFKM (phosphofructokinase, muscle)
- ABCB4 (ATP binding cassette subfamily B member 4)
- PKLR (pyruvate kinase L/R)
- POU1F1 (POU class 1 homeobox 1)
- POU2AF1 (POU class 2 homeobox associating factor 1)
- PRF1 (perforin 1)
- PROP1 (PROP paired-like homeobox 1)
- PRSS1 (serine protease 1)
- PRSS2 (serine protease 2)
- PTPN3 (protein tyrosine phosphatase non-receptor type 3)
- PEX19 (peroxisomal biogenesis factor 19)
- ABCD3 (ATP binding cassette subfamily D member 3)
- PEX2 (peroxisomal biogenesis factor 2)
- PEX5 (peroxisomal biogenesis factor 5)
- RAB27A (RAB27A, member RAS oncogene family)
- RHAG (Rh associated glycoprotein)
- SLC2A1 (solute carrier family 2 member 1)
- SLC4A1 (solute carrier family 4 member 1 (Diego blood group))
- SLC5A5 (solute carrier family 5 member 5)
- SPIB (Spi-B transcription factor)
- SPINK1 (serine peptidase inhibitor Kazal type 1)
- AKR1D1 (aldo-keto reductase family 1 member D1)
- TCF4 (transcription factor 4)
- TFAM (transcription factor A, mitochondrial)
- TG (thyroglobulin)
- THRA (thyroid hormone receptor alpha)
- THRB (thyroid hormone receptor beta)
- TP53 (tumor protein p53)
- TPI1 (triosephosphate isomerase 1)
- TPO (thyroid peroxidase)
- TSHB (thyroid stimulating hormone subunit beta)
- TSHR (thyroid stimulating hormone receptor)
- PAX8 (paired box 8)
- LHX3 (LIM homeobox 3)
- PEX3 (peroxisomal biogenesis factor 3)
- PEX11B (peroxisomal biogenesis factor 11 beta)
- HESX1 (HESX homeobox 1)
- CLDN1 (claudin 1)
- TBX19 (T-box transcription factor 19)
- PEX16 (peroxisomal biogenesis factor 16)
- CYP7B1 (cytochrome P450 family 7 subfamily B member 1)
- EIF2AK3 (eukaryotic translation initiation factor 2 alpha kinase 3)
- SKIC3 (SKI3 subunit of superkiller complex)
- TNFSF15 (TNF superfamily member 15)
- NR1H4 (nuclear receptor subfamily 1 group H member 4)
- SLC25A13 (solute carrier family 25 member 13)
- SEC23B (SEC23 homolog B, COPII component)
- SLCO1B1 (solute carrier organic anion transporter family member 1B1)
- ADAMTS13 (ADAM metallopeptidase with thrombospondin type 1 motif 13)
- POLG2 (DNA polymerase gamma 2, accessory subunit)
- CTRC (chymotrypsin C)
- PALLD (palladin, cytoskeletal associated protein)
- TNPO3 (transportin 3)
- VPS33B (VPS33B late endosome and lysosome associated)
- SLCO1B3 (solute carrier organic anion transporter family member 1B3)
- DUOX2 (dual oxidase 2)
- IER3IP1 (immediate early response 3 interacting protein 1)
- GLRX5 (glutaredoxin 5)
- DCDC2 (doublecortin domain containing 2)
- SLC30A10 (solute carrier family 30 member 10)
- PEX26 (peroxisomal biogenesis factor 26)
- TRMU (tRNA mitochondrial 2-thiouridylase)
- VIPAS39 (VPS33B interacting protein, apical-basolateral polarity regulator, spe-39 homolog)
- CPLANE1 (ciliogenesis and planar polarity effector complex subunit 1)
- MMEL1 (membrane metalloendopeptidase like 1)
- PALB2 (partner and localizer of BRCA2)
- HSD3B7 (hydroxy-delta-5-steroid dehydrogenase, 3 beta- and steroid delta-isomerase 7)
- CDIN1 (CDAN1 interacting nuclease 1)
- COX4I2 (cytochrome c oxidase subunit 4I2)
- SERAC1 (serine active site containing 1)
- LHX4 (LIM homeobox 4)
- COG7 (component of oligomeric golgi complex 7)
- TBCK (TBC1 domain containing kinase)
- UNC80 (unc-80 subunit of NALCN channel complex)
- ATP11C (ATPase phospholipid transporting 11C (ATP11C blood group))
- IYD (iodotyrosine deiodinase)
- DUOXA2 (dual oxidase maturation factor 2)
- OCLN (occludin)

Score below 0.1, mostly text-mined (92):
- G6PD (glucose-6-phosphate dehydrogenase)
- IFNL3 (interferon lambda 3)
- UGT1A (UDP glucuronosyltransferase family 1 member A complex locus)
- ALB (albumin)
- SLC35A2 (solute carrier family 35 member A2)
- UGT1A10 (UDP glucuronosyltransferase family 1 member A10)
- UGT1A8 (UDP glucuronosyltransferase family 1 member A8)
- UGT1A7 (UDP glucuronosyltransferase family 1 member A7)
- UGT1A6 (UDP glucuronosyltransferase family 1 member A6)
- UGT1A4 (UDP glucuronosyltransferase family 1 member A4)
- CRP (C-reactive protein)
- CTSZ (cathepsin Z)
- UBL4A (ubiquitin like 4A)
- NR1I3 (nuclear receptor subfamily 1 group I member 3)
- SLC17A5 (solute carrier family 17 member 5)
- NELFCD (negative elongation factor complex member C/D)
- UGT1A5 (UDP glucuronosyltransferase family 1 member A5)
- UGT1A9 (UDP glucuronosyltransferase family 1 member A9)
- UGT1A3 (UDP glucuronosyltransferase family 1 member A3)
- UGGT1 (UDP-glucose glycoprotein glucosyltransferase 1)
- GGTLC1 (gamma-glutamyltransferase light chain 1)
- LOC102724197 (inactive glutathione hydrolase 2)
- ABO (ABO, alpha 1-3-N-acetylgalactosaminyltransferase and alpha 1-3-galactosyltransferase)
- ACP1 (acid phosphatase 1)
- AFP (alpha fetoprotein)
- AHR (aryl hydrocarbon receptor)
- ARR3 (arrestin 3)
- BCL2 (BCL2 apoptosis regulator)
- BTD (biotinidase)
- CAT (catalase)
- CEACAM5 (CEA cell adhesion molecule 5)
- CEACAM3 (CEA cell adhesion molecule 3)
- CEACAM7 (CEA cell adhesion molecule 7)
- CHAT (choline O-acetyltransferase)
- CRY2 (cryptochrome circadian regulator 2)
- CRYGC (crystallin gamma C)
- CXADR (CXADR cell adhesion molecule)
- F2 (coagulation factor II, thrombin)
- GAST (gastrin)
- OPN1MW (opsin 1, medium wave sensitive)
- GGT1 (gamma-glutamyltransferase 1)
- GOT1 (glutamic-oxaloacetic transaminase 1)
- HMOX1 (heme oxygenase 1)
- HSPA4 (heat shock protein family A (Hsp70) member 4)
- CXCL8 (C-X-C motif chemokine ligand 8)
- CXCR2 (C-X-C motif chemokine receptor 2)
- IL15 (interleukin 15)
- LGALS3BP (galectin 3 binding protein)
- MMP7 (matrix metallopeptidase 7)
- MMP9 (matrix metallopeptidase 9)
- MPV17 (mitochondrial inner membrane protein MPV17)
- MVD (mevalonate diphosphate decarboxylase)
- NBN (nibrin)
- PC (pyruvate carboxylase)
- PKM (pyruvate kinase M1/2)
- POU5F1 (POU class 5 homeobox 1)
- PRL (prolactin)
- PSG2 (pregnancy specific beta-1-glycoprotein 2)
- PVALB (parvalbumin)
- RRAS (RAS related)
- CCL5 (C-C motif chemokine ligand 5)
- SLC10A1 (solute carrier family 10 member 1)
- SLC22A3 (solute carrier family 22 member 3)
- SMN1 (survival of motor neuron 1, telomeric)
- SMN2 (survival of motor neuron 2, centromeric)
- SPG7 (SPG7 matrix AAA peptidase subunit, paraplegin)
- TIMP1 (TIMP metallopeptidase inhibitor 1)
- TLR1 (toll like receptor 1)
- TLR2 (toll like receptor 2)
- TNF (tumor necrosis factor)
- UGDH (UDP-glucose 6-dehydrogenase)
- NR4A3 (nuclear receptor subfamily 4 group A member 3)
- NR1I2 (nuclear receptor subfamily 1 group I member 2)
- PER3 (period circadian regulator 3)
- TRIM13 (tripartite motif containing 13)
- ADA2 (adenosine deaminase 2)
- HAMP (hepcidin antimicrobial peptide)
- MMS19 (MMS19 cytosolic iron-sulfur assembly component)
- NUDT10 (nudix hydrolase 10)
- CRYGEP (crystallin gamma E, pseudogene)
- ASPG (asparaginase)
- SMIM10L2A (small integral membrane protein 10 like 2A)
- POU5F1P3 (POU class 5 homeobox 1 pseudogene 3)
- SMIM10L2B (small integral membrane protein 10 like 2B)
- POU5F1P4 (POU class 5 homeobox 1 pseudogene 4)
- CXADRP1 (CXADR pseudogene 1)
- GGTLC5P (gamma-glutamyltransferase light chain 5 pseudogene)
- GGTLC3 (gamma-glutamyltransferase light chain family member 3)
- GGT2P (gamma-glutamyltransferase 2, pseudogene)
- OPN1MW2 (opsin 1, medium wave sensitive 2)
- GGTLC4P (gamma-glutamyltransferase light chain 4 pseudogene)
- OPN1MW3 (opsin 1, medium wave sensitive 3)
